GO term: CD40 signaling pathway
Species: Bos taurus
Database: Gene Ontology annotations
Description: The series of molecular signals initiated by the binding of the cell surface receptor CD40 to one of its physiological ligands, and ending with the regulation of a downstream cellular process, e.g. transcription.
Identifier: GO:0023035
Synonyms: CD40 signalling pathway
Parent terms: is a cell surface receptor signaling pathway
Aspect: biological process
Evidence codes: IEA electronic annotation

Genes annotated directly: involved in, IEA (9):
TRAF2, CD40, TRAF6, TNIP2, TRAF5, TNFRSF11A, TRAF3IP2, ITGA5, RNF31
